ZSCAN9 (zinc finger and SCAN domain containing 9)
Homo sapiens, TransmiR v3, ChIP-seq

Level 1: binding at a predicted promoter (14):
hsa-mir-12136, hsa-mir-1258, hsa-mir-1296, hsa-mir-1302-10, hsa-mir-1302-3, hsa-mir-153-1, hsa-mir-422a, hsa-mir-4793, hsa-mir-486-1, hsa-mir-626, hsa-mir-6787, hsa-mir-6859-2, hsa-mir-7-3, hsa-mir-7161

Level 2: binding at a promoter supported by high-throughput data (10):
hsa-mir-1253, hsa-mir-2909, hsa-mir-3680-1, hsa-mir-4448, hsa-mir-4485, hsa-mir-4727, hsa-mir-499a, hsa-mir-5001, hsa-mir-6859-3, hsa-mir-762
